Organism: Xenopus tropicalis
Source: Gene Ontology annotations
Aspect: biological process
Evidence codes: IBA biological aspect of ancestor; ISS sequence or structural similarity

Genes annotated directly (2):
- hes4 (hes family bHLH transcription factor 4): acts upstream of or within, ISS
- unc45b (unc-45 myosin chaperone B): acts upstream of or within, ISS

Genes annotated directly: involved in, IBA (71):
crygdl.9, crygdl.12, LOC116412118, crygdl.15, crygdl.32, LOC116412119, LOC101731560, crybb1, LOC116412008, crygdl.30, LOC116412113, LOC101731848, crygdl.31, LOC101731166, LOC100492272, crygdl.43, crygdl.2, cryga.4, LOC101730653, LOC100490813, crygdl.24, cryga.2, LOC100490478, crygdl.5, crygdl.40,
LOC100490987, crygdl.17, crygdl.14, crygdl, crygdl.28, LOC116406474, crygdl.19, cryaa, crygn, crygdl.23, LOC101731459, cryga.3, crybg3, cryba4, crygbl.2, LOC116412112, cryga.7, LOC108644466, cryga.5, crygdl.22, crygdl2.2, crygdl.37, crygdl.33, LOC116406455, crygdl.7,
crygdl.48, crygdl.35, cryba2, cryga, crygdl.13, crybb2, cryba1.2, crygdl.25, nhs, LOC100490647, LOC116406504, crygdl.27, crygdl.11, crygdl.45, cryba1, crygdl.4, crygdl.44, cryga.6, crygdl.16, crybb3, crygdl.29

Further genes annotated to more specific terms (4):
prox1, shroom2, tdrd7, bfsp1

GO term: lens development in camera-type eye
The process whose specific outcome is the progression of the lens over time, from its formation to the mature structure. The lens is a transparent structure in the eye through which light is focused onto the retina. An example of this process is found in Mus musculus.
Identifier: GO:0002088
Synonyms: lens development; lens development in camera-style eye
Parent terms: is a animal gross anatomical part developmental process; part of camera-type eye development
Child terms with annotated genes: lens morphogenesis in camera-type eye (3); lens fiber cell differentiation (3)
